Organism: Caenorhabditis elegans
Source: Gene Ontology annotations
Aspect: molecular function
Evidence codes: IBA biological aspect of ancestor; IEA electronic annotation

Genes annotated directly (2):
- cerk-1: enables, IEA
- F52C9.3 (uncharacterized protein): enables, IBA

GO term: ceramide kinase activity
Catalysis of the reaction: an N-acylsphing-4-enine + ATP = ADP + an N-acylsphing-4-enine 1-phosphate + H+.
Identifier: GO:0001729
Parent terms: is a lipid kinase activity
